Organism: Macaca mulatta
Source: Gene Ontology annotations
Aspect: biological process
Evidence codes: IEA electronic annotation

Genes annotated directly: involved in, IEA (9):
- HOOK1 (hook microtubule tethering protein 1)
- HOOK3 (hook microtubule tethering protein 3)
- FHIP1A (FHF complex subunit HOOK interacting protein 1A)
- AKTIP (AKT interacting protein)
- HOOK2 (hook microtubule tethering protein 2)
- SQSTM1 (sequestosome 1)
- SEPTIN14 (septin 14)
- FHIP1B (FHF complex subunit HOOK interacting protein 1B)
- RNF26 (ring finger protein 26)

GO term: protein localization to perinuclear region of cytoplasm
A process in which a protein is transported to, or maintained in, a location within the perinuclear region of the cytoplasm.
Identifier: GO:1905719
Synonyms: protein localisation in perinuclear region of cytoplasm; protein localisation to perinuclear region of cytoplasm; protein localization in perinuclear region of cytoplasm; protein localization to perinuclear cytoplasm
Parent terms: is a intracellular protein localization
